# spermidine transmembrane transporter activity

Organism: Candida tropicalis MYA-3404
Source: Gene Ontology annotations
Aspect: molecular function
Evidence codes: IEA electronic annotation

Enables the transfer of spermidine, N-(3-aminopropyl)-1,4-diaminobutane, from one side of a membrane to the other.

Genes annotated directly (2):
- CTRG_05438 (uncharacterized protein): enables, IEA
- DUR3 (Dur3p): enables, IEA

Identifier: GO:0015606
Parent terms: is a polyamine transmembrane transporter activity
